# RFX5 (regulatory factor X5)

Organism: Homo sapiens
Source: ChEA3 tissue library, fibroblast
Content: genes co-expressed with the factor in samples of this tissue

Co-expressed genes (300):
CCNQP1, RP11-438P9.1, RP11-513D4.1, RPL7A, MYL6BP1, NANOGNBP2, CMTR1, EEF1G, NONO, GTF3C1, SMG5, GTF2I, KDM1A, ACLY, ADAR, RPL6, RPL4, CHD4, WDR6, RPS6KA1, DDB1, PARP1, PLCG1, SMARCD1, DCAF8,
TOP2B, UBFD1, CSDE1, CNOT1, CRKL, SND1, BCR, ACIN1, NUP210, HDGF, EEF2, ZSCAN12P1, ST13, DENND11, NUP205, DHX9, PBX2, SENP3, SF3B3, MTOR, SNRNP200, ALDH18A1, RPL11, RCC2, USP5,
LINC03041, BLTP2, USP19, PYGO2, ZNF664, RP11-1167A19.6, LLGL1, PIK3C2B, RPS7, GANAB, NOP9, ZDHHC23, RPS17, NEURL4, AD000091.3, MTA2, NUP188, MLEC, SPACDR, ILF3, CAD, SPINDOC, NIPSNAP1, FBXL19, CCT7,
SLC39A1, DUSP9, LDB1, DDX17, LARS2, TOMM20, DUSP16, HDAC1, TCF20, HS6ST2, VCP, XPO7, RP11-815I22.1, DAG1, EDC4, RP5-862P8.2, SREBF2, EPB41, ANP32A, CHD8, PSMD3, AHCY, DGCR2, LRIG1, TRIM28,
QSOX2, MBTPS1, STIP1, PFKM, CKAP5, ATP1A1, HK1, CASC3, CCT3, RNF167, PRRC2A, HNRNPK, HSD17B4, DDX23, TKT, RPS2, TRAF4, C1QL1, PIK3R3, PEX5, RPL26, SPTBN2, ANKS1A, PKM, KAT2A,
ZBED10P, PRM3, LRATD2, MPP2, RAC3, GCN1, TNFRSF10B, HNRNPL, EXOC7, SCAP, MARCKSL1, DDX39B, PRPF8, RHBDL3, SKIC2, APH1A, GOLGA2P7, TBC1D16, XRCC6, GALNT2, CDC25A, RP1-223D17.1, ZMYM3, NBEAL2, MEX3A,
IARS2, CPSF7, AK2, RP11-1415C14.3, RALGDS, PES1, REPIN1, MYCL, RNF31, AGTPBP1, KCNQ1, ZBTB12, JUP, TMEM94, EFTUD2, HIRA, MAPK8IP3, ABCC5, AFDN, JPH1, SSRP1, UNC13B, XPO1, PDE9A, GOT2,
TRIM10, SLC25A29, MARS1, CELSR2, AKAP8L, GLYR1, SEC24C, EPHB4, EIF4B, UBA1, NUTF2P6, MED28P5, CTNNA1, UNG, TSPAN33, CBX2, ISY1-RAB43, HSP90AB1, ADGRA3, PPIP5K1, CDC7, NOMO1, ZNF740, CNNM3, CMTM4,
CCAR2, MYBL2, ANAPC1, RCOR2, GOLGA2P10, RIMS4, PBXIP1, DDR1, BAG6, LINC03040, GGA2, ARVCF, TMEM139, DHCR24, MED24, EWSR1, MAML1, PATZ1, ENO1, LPL, BCOR, DPYSL3, RNPEP, COPG2, HNRNPA1,
ECEL1, TBC1D22B, PPM1G, ICE1, MOGS, APEH, KDM4A, TEAD2, NECTIN2, CELSR3, CERS2, ZNF687, CRACD, ATXN7L3, CHTF8, RPLP0, SMARCC1, SORD, U2AF2, SRRT, ACACA, DDX11, TM9SF4, MTA1, ZFYVE27,
SMO, SMARCA5, MFN2, TRAF7, GTF2IP4, RP11-392E22.5, ORMDL3, RPRD1A, KLHL23, PRPF19, STK26, COPA, PANK3, HYOU1, DIPK1B, SH3BP1, TASOR2, NUP153, RP11-213G2.3, CKMT1B, COBL, RRP1B, BCL9, RPL24, CDH24,
WDR45B, GPR107, RNF40, SYNGR3, PTPRF, GMIP, ITM2C, RPL12, KLHDC3, CTNNB1, RPSA, FAM53C, ECPAS, FTLP12, AGAP3, STOX1, PIP5K1A, ENSA, MOV10, MAP7, AIFM1, CLSTN3, RPL39, NSUN2, NACC1
